Organism: Caenorhabditis elegans
Source: GTRD 18.06 (part 1 of 3)
Method: at least one ChIP-seq meta-cluster of the factor in the promoter, -1000 to +100 bp from the transcription start site

Bound genes (6821):
F08G5.t3, rpac-19, tufm-1, W04G3.13, Y32F6A.5, 21ur-2025, cec-3, 21ur-915, Y105E8A.40, 21ur-5992, bath-40, chk-1, sul-1, cept-2, ZK973.8, W06D4.3, dph-3, nit-1, ceh-6, znf-706, rop-1, adbp-2, mlcd-1, C24D10.47, cerk-1,
D2023.1, F13A7.14, 21ur-14678, unc-54, egl-21, ikke-1, F43G9.14, K02D10.8, F54E4.3, ndub-3, spl-2, C33A12.4, F42A10.t2, ZK617.8, F13H6.22, piit-1, ndub-8, hmgr-1, C34F11.10, C56E10.6, atm-1, C53C11.7, tra-1, mppb-1, lin-14,
snu-23, unc-1, K04C2.t2, copd-1, pqn-41, natb-1, gpa-7, obr-4, eaf-1, mfsd-13.1, selt-1.1, arf-6, F22B3.16, F58F12.8, Y39G10AR.11, syx-5, pkc-3, K08F4.14, R09E12.9, atp-1, pyc-1, C13F10.1, pqn-62, uncp-18, F19B10.1,
F48C1.6, rpl-34, 21ur-14646, Y41C4A.24, C53D6.6, C35C5.14, C44B11.6, spd-2, mir-5551, T12G3.10, Y55F3BR.16, htz-1, srpr-2.2, cogc-4, F42A10.5, cye-1, T24G10.2, Y53F4B.11, F56C11.3, C29F5.11, ire-1, F56F3.12, K09C8.11, F44G4.3, pnn-1,
T06E8.6, C40H1.7, F17C11.4, pqn-80, hsp-1, 21ur-11937, rpn-11, F34H10.4, snt-3, D1054.23, C07A12.19, rpl-8, sulp-7, nrx-1, F44E5.14, his-72, Y43F4A.6, ubc-22, cnt-1, abcf-3, T10B10.t2, F36G3.2, F54C9.17, uvs-1, mctp-1,
micu-3, C14B9.t1, C02B10.4, C18B2.8, F15D3.t1, spe-39, C27H5.9, C08E8.12, casy-1, Y44E3A.1, ilys-4, inx-13, Y56A3A.31, ZK563.8, nhr-85, Y49G5B.5, lin-56, sec-24.1, rps-27A, C32C4.9, W05E10.15, knl-1, W06A7.8, kars-1, Y97E10AL.4,
21ur-15614, cee-1, F15G9.8, F13H6.15, gcst-1, slc-36.1, T01H3.7, wdr-48, disl-2, clec-57, 21ur-4566, 21ur-8182, B0457.2, kin-3, lin-36, 21ur-8461, tspo-1, ugt-4, clip-1, C35B8.6, dcap-2, xpo-3, his-61, fbxa-137, col-185,
Y75B8A.23, ubxn-6, rbm-28, R08D7.5, cra-1, rps-18, T28D6.10, 21ur-14810, vha-13, ZK945.13, hmp-1, mir-236, C52B11.5, 21ur-12998, R13A5.16, ave-1, amt-2, agt-2, gsa-1, msra-1, 21ur-3155, zfp-2, Y39B6A.5, C51F7.3, F55D10.4,
Y7A5A.t4, R05G6.5, K07D4.1, R11E3.1, srg-19, 21ur-14027, twk-5, Y94H6A.5, nola-3, 21ur-8662, unc-27, Y53C12A.12, T23F6.3, rab-30, tkt-1, pgph-3, W06D4.t1, M57.1, daf-19, mis-12, E01H11.t1, mak-1, aars-2, mtm-6, K03B4.6,
usp28, rhy-1, Y97E10AR.6, Y38E10A.24, tap-1, mir-51, 21ur-13, ciao-2B, K04H4.12, pmt-2, atg-16.2, tgn-38, T22F3.t2, Y24D9A.9, mom-4, tos-1, cpg-8, atg-18, nssp-73, elb-1, C17C3.23, C40H5.t1, C45B11.8, M01H9.6, cox-7C,
chd-1, 21ur-14817, ndua-7, T04F8.2, vha-3, agxt-1, Y61A9LA.3, 21ur-12474, mai-1, Y51H7BR.t1, F53H1.4, B0513.4, Y41D4B.1, nrsn-1, C27A12.12, mig-5, smcr-8, cua-1, C36B7.6, ZK1290.22, cdf-1, lin-15B, ent-2, 21ur-10941, fce-2,
ippk-1, sfxn-5, T28D9.13, Y32G9A.13, 21ur-15024, sek-3, T07F8.4, R01H2.8, K04G7.1, F47E1.13, Y71G12B.13, sqd-1, zhit-1, F44E7.13, Y71F9AL.21, R10E8.3, F58F12.6, anr-38, K07C11.11, molo-1, F13C5.2, sgca-1, 21ur-5226, Y47G6A.13, suco-1,
21ur-11604, F54C9.12, C01A2.4, mtm-5, C55A6.10, 21ur-8841, 21ur-8602, K03C7.14, nhr-65, 21ur-8397, teg-4, linc-118, hal-3, 21ur-2494, F56F3.t1, mir-56, C18D11.3, slc-17.6, mdt-9, T28D6.6, F58G1.2, gst-5, hsp-6, F36G3.3, F09E5.22,
Y54G2A.44, stha-3, T28D6.5, C30G12.9, sut-6, soc-2, znf-207, uba-1, F53B1.9, F52D10.7, R04F11.8, 21ur-15464, F27C1.17, ZK622.6, K10B4.8, F11C1.7, srx-65, unc-45, T05A8.9, ZC123.11, gfi-2, C02D5.2, usip-1, hrpf-2, F42D1.t1,
ndua-13, C52E4.14, F25D7.11, cebp-1, cest-13, Y71H2AM.20, T10B5.4, F25B5.3, F19B2.5, rgs-5, nuaf-6, T14F9.16, rabr-1, epc-1, Y119C1B.10, lin-23, K11E4.t1, hat-1, prx-19, dao-4, Y116F11A.8, pbs-4, Y49E10.36, nsun-1, mboa-7,
dpm-3, ubxn-3, C18A3.13, ZK1236.1, F44E5.16, nsf-1, 21ur-13014, F18E3.13, haps-1, pid-3, C02B4.t1, ttx-7, Y48C3A.20, F42C5.4, nmt-1, W03C9.5, mig-1, C37C3.2, ari-2, acer-1, 21ur-7736, smf-3, sup-46, nobh-1, rpl-36A,
pisy-1, F14B8.t1, mel-46, dpy-30, pat-6, R11D1.2, 21ur-12033, T28C6.8, vrp-1, K01G5.11, mir-1, mif-4, C30E1.9, rpl-21, 21ur-13738, pcyt-1, melo-1, K02A11.7, his-31, snap-1, hrpk-1, mir-1831, enol-1, Y81G3A.1, mrpl-35,
cdk-7, mdt-26, dnj-7, nath-10, lit-1, 21ur-11233, vps-60, F54D8.7, rps-15A, jmjd-1.2, cup-16, C25A1.15, zfp-3, ehs-1, rps-6, mak-2, calm-1, trm-2A, ttc-37, gtbp-1, nhr-132, linc-153, K02F2.8, exoc-7, amph-1,
F46H5.2, F41B4.1, clec-157, mrpl-19, tig-2, ZK945.12, pash-1, kle-2, Y116A8C.9, F45H7.t1, tlp-1, F53B2.8, T19C3.11, atf-6, acs-11, copg-1, metl-6, F58F12.1, C02C6.11, F17H10.t1, F14B6.t2, C54E10.6, praf-3, Y22D7AR.2, mtch-1,
rbpl-1, acl-12, R11B5.3, K03C7.11, C12C8.t5, ciao-1, unc-23, 21ur-2698, K03C7.9, C02B8.6, F09E5.9, npp-7, smgl-1, F28F8.12, K04C2.t1, cle-1, ces-1, sri-39, F33H2.2, ssu-2, sdz-7, srpr-1.2, Y7A5A.t1, ugt-20, F22E5.6,
21ur-1607, Y53G8AR.8, 21ur-4196, sec-16A.2, ceh-93, 21ur-14077, C37C3.16, vps-15, F59E12.14, F07H5.13, 21ur-5104, npp-27, Y38F2AL.12, C45B11.9, 21ur-6144, ZK899.t1, Y87G2A.18, taf-8, grwd-1, ima-1, F35C12.6, lim-9, F48G7.10, nol-56, Y40C5A.17,
attf-2, bath-25, eif-3.J, tin-13, F08B6.6, fubl-1, 21ur-13358, tdrd-3, lipl-5, T09B4.5, F47B10.11, 21ur-5114, cpt-2, gst-30, vps-4, cdc-6, F41D9.15, Y37B11A.3, mir-54, gldi-8, nssp-60, C15H9.9, K02A11.10, pas-1, H06A10.t1,
luc-7L3, rpl-36, C41C4.14, acy-1, 21ur-11847, W09G10.t2, saeg-1, swsn-2.2, nars-1, coh-1, W06H8.17, ftt-2, col-71, kbp-3, unc-49, T06D8.9, unc-33, K05G3.t1, azin-1, chaf-2, F22E12.9, msp-52, mxl-3, Y54G2A.t2, T23F1.t1,
orc-5, F38B7.15, osgn-1, 21ur-7817, spd-1, 21ur-14718, hlh-32, F02C12.1, nhr-50, vnut-1, zoo-1, dna-2, T14F9.20, csn-1, Y54G2A.28, abi-1, 21ur-2239, F22B7.1, ril-2, isy-1, T23H4.t1, Y62F5A.14, R12C12.13, rsp-1, ztf-7,
dlk-1, aqp-2, 21ur-3129, T01H3.8, pfd-5, fbxa-146, F55A11.11, F31E8.12, sig-7, nxf-1, rps-13, C16A3.6, 21ur-12756, 21ur-12840, C16C8.t1, F56D12.10, inx-12, hpo-9, rpia-1, C51E3.12, smg-8, Y73B6BL.t1, psme-4, Y74C9A.6, zip-4,
K07H8.14, T04C10.9, Y87G2A.25, ints-1, Y92H12A.8, T04C9.12, mrpl-49, T22F3.t1, mpdu-1, 21ur-13186, ZK682.10, C17D12.8, scc-1, R13G10.5, K08A8.4, 21ur-15148, exos-7, C30G4.4, C28A5.11, fbxc-54, F25F6.3, 21ur-3737, ekl-5, C31E10.5, F25D7.6,
F11A10.9, pole-1, T03E6.t1, Y66D12A.21, svh-2, W03G11.t1, Y57A10A.39, 21ur-5671, arx-5, arp-1, sacm-1L, F31E8.8, C24H12.4, smk-1, sym-4, ZC190.14, sod-1, T09B4.t1, 21ur-13490, F54H5.10, Y71G10AR.5, 21ur-11601, Y71G12B.30, rgef-1, 21ur-6059,
prp-31, W04C9.4, M106.3, T22C1.17, F10D2.13, 21ur-4615, cyp-33A1, ash-2, ZK484.10, C34B4.12, T12G3.2, hda-11, linc-27, W03B1.5, ZK678.11, tyra-2, tim-1, pas-4, Y7A9D.65, T01G6.1, taf-3, cdc-48.1, hsp-90, 21ur-338, F49D11.t1,
Y94H6A.3, shc-1, unc-108, ptpn-22, paqr-2, nhr-203, ugt-19, T22A3.t1, attf-3, ztf-17, W06H8.15, K04C2.10, ztf-13, T24E12.13, adm-2, uri-1, C50F4.17, W09D6.5, ceh-74, F13B12.3, 21ur-14961, rme-4, F13B12.1, Y43D4A.t2, rab-8,
W09B12.2, 21ur-6599, vps-52, C05C10.3, 21ur-7357, 21ur-7749, uso-1, kel-1, 21ur-10291, snr-3, pde-4, Y46G5A.40, F34H10.t1, Y73F8A.1162, daf-14, F13H6.6, C53B7.8, F32B5.7, Y104H12D.2, F48C11.5, R11B5.t2, F22F1.t6, B0261.8, R74.7, mib-1,
K08A8.5, ZK632.9, har-1, 21ur-7914, F07C3.14, F13D12.10, F15G9.5, F02E9.5, F08G5.11, gon-14, Y62F5A.16, hsp-60, iars-1, twk-49, mir-1832.1, tbcb-1, srrt-1, F01G4.4, F56D5.4, gcy-33, mat-1, 21ur-15103, F44E5.4, B0495.9, 21ur-14910,
W02D9.2, 21ur-8796, C53H9.2, K08H10.16, T25C12.8, arv-1, npp-23, abu-13, 21ur-592, rab-6.2, F46H5.4, Y57G11B.t1, nob-1, K02D7.8, misc-1, vha-17, Y17G9B.5, tmem-107, F02E9.3, T26G10.1, npp-8, C01G5.25, C51F7.4, kat-1, tag-266,
rpl-23, ida-1, sav-1, spr-3, rps-5, rbx-2, T25D3.5, ZK1010.10, F28H6.9, gcsh-2, gst-43, tag-72, rde-1, cri-1, zipt-2.4, 21ur-9730, ttc-5, C37C3.9, kin-4, sup-5, F17A9.4, lep-5, lem-4, sorf-1, F28C1.12,
C41C4.9, 21ur-15257, dec-7, rps-27, mrpl-28, cct-7, 21ur-14853, D1007.15, T09F5.2, F35G12.5, fbxc-33, pigm-1, eel-1, unc-132, T14F9.t1, romo-1, let-383, 21ur-14788, Y69H2.15, drh-1, srz-97, wdr-46, Y37E11B.6, F55A11.13, C46G7.1,
Y54G2A.26, uev-1, oxy-5, rtfo-1, T01C3.2, cls-2, F35B12.13, W10G11.t1, C48B6.10, Y4C6B.1, 21ur-4977, hrg-1, F10E9.16, pat-4, F14F7.t1, ZC247.2, T24E12.3, C14C6.12, 21ur-1572, C34E10.10, tag-123, mre-11, F47G6.t1, dvc-1, 21ur-9650,
ZK892.3, ncbp-2, K10B4.9, Y7A9D.t1, C34D1.14, pir-2, C09G1.2, F46H6.11, bcat-1, fib-1, F09E5.18, F56D1.11, 21ur-2469, Y39B6A.34, 21ur-11431, F17E5.2, unc-58, 21ur-10159, Y71A12B.31, nhr-59, acdh-13, F52D10.12, mog-3, mdt-1.2, sod-2,
sup-10, K07C10.t1, mcrs-1, Y39A1A.29, F09C8.6, cyp-25A2, rps-7, tag-267, K08F11.8, R151.11, rpl-11.1, F35B12.10, tag-124, tut-2, hmbx-1, rsp-2, 21ur-206, ero-1, K07E3.4, egl-19, ZK265.10, hsp-70, arx-2, 21ur-11734, rbm-7,
madf-8, xnp-1, 21ur-9574, jph-1, 21ur-1368, F56F3.11, rpl-15, Y38C1AA.1, Y65A5A.25, C02F4.5, tag-96, Y37A1B.t1, 21ur-1167, rpl-42, xpb-1, Y43F8C.3, Y119D3B.21, M70.5, K01A2.3, cpr-4, C08F8.9, F53F8.10, asd-1, sqv-3, rps-17,
Y69A2AR.41, Y42H9AR.1, 21ur-14129, inf-1, tyr-1, T14G8.3, 21ur-2834, prmn-1, lem-3, K08F11.1, serp-1.1, anmt-1, WBGene00021803, zyg-8, ZK154.4, prel-3, rga-8, 21ur-2072, Y71G12B.44, 21ur-14859, R06F6.13, cyc-2.1, ostf-4, Y71G12B.37, K08F4.3,
21ur-5772, dyf-2, linc-117, C06E7.4, sqv-1, pqbp-1.2, C48C5.t2, sdha-1, vig-1, B0041.8, srx-101, vps-51, nhr-57, 21ur-13346, F01G12.15, Y52B11A.19, Y73C8B.2, T12C9.10, ppk-1, rhgf-3, che-10, gsy-1, try-10, ptl-1, hgap-2,
F33G12.t1, hrpu-2, ZC328.7, W05H12.4, vps-37, ubh-4, M04F3.4, mab-3, 21ur-2061, M163.14, linc-11, Y47D3A.14, set-16, 21ur-11529, C08F8.3, nucb-1, F59A2.7, frm-10, 21ur-8595, hpo-8, lsl-1, cox-6A, Y7A9D.62, C42D8.14, M01E11.9,
seip-1, T04F8.7, ent-1, F13A2.9, let-504, C26B2.12, Y39A1A.18, gldr-2, ceh-31, Y39A1A.t1, F41H10.4, rab-3, Y106G6E.7, F53C11.5, T24A11.5, ard-1, hum-8, F37A4.10, F08H9.11, nhr-48, nrde-2, ZK622.8, ZK816.3, mir-87, rab-39,
sin-3, imp-2, wago-4, K08B5.2, rte-2, scpl-3, T28F2.2, akir-1, F59G1.4, C01B9.5, Y105E8A.1, C02F4.9, cacn-1, 21ur-8587, apm-3, Y32B12B.2, spp-6, ssl-1, F07E5.5, Y39A1A.28, K09E9.4, C02D4.t1, slrp-1, Y97E10AR.2, E04F6.6,
ltah-1.2, lias-1, lgc-34, Y71H10A.3, tpp-2, crn-7, crn-1, Y57A10A.13, C40H1.11, F09B9.t1, 21ur-3341, eor-2, DL2.2, C10F3.15, tufm-2, E01G4.3, cwc-15, rde-12, E03E2.t1, Y24D9A.10, Y87G2A.16, linc-50, rpl-5, F22D6.9, ftn-1,
asg-2, pch-2, 21ur-6356, mecr-1, T19C4.16, C23H4.10, 21ur-11894, ZK1098.2, nhl-1, 21ur-11995, pab-1, smr-1, znf-598, F10G7.10, F16G10.6, Y73F8A.5, clu-1, rilp-1, sta-1, F07H5.5, C52E12.t2, D1037.1, 21ur-2191, vps-32.1, sftb-2,
F01G12.9, ubl-5, cox-4, pph-4.1, F35H8.10, C05G6.t1, F28F5.6, hlh-11, pdhb-1, R08E3.3, vps-24, T28F3.5, egl-45, K02B12.t1, C01B10.9, snf-10, nefr-1, trpp-10, vps-20, T01G1.2, pfd-4, fipp-1, 21ur-12485, Y53F4B.48, ceh-32,
tres-1, snx-13, 21ur-545, ZC328.6, sucl-1, ZK617.11, apm-1, krr-1, T23G11.11, C25G4.16, Y54G2A.73, F28D1.13, mma-1, cpr-6, F56A8.9, R03G5.6, T05A6.15, fau-1, Y75B12B.11, mir-4931, F32D8.12, C06G1.t1, crml-1, B0524.6, T28F4.4,
gbas-1, 21ur-7825, srd-6, Y71H2AM.t1, unc-25, dnj-9, dsh-2, mir-64, F36H12.65, mrps-17, dnj-13, 21ur-6693, mir-5547, T27A3.12, T24H10.11, ugt-23, urm-1, W03A5.2, mdt-19, anr-45, T28H10.5, miga-1, R07B7.20, C04F2.t1, ego-1,
F44E2.9, C34B7.1, C13C4.11, R53.11, C28A5.7, F26D11.13, acs-4, Y26E6A.2, M163.19, C10H11.12, T02C5.1, C17C3.22, K06A4.13, T25D10.7, Y71H2B.8, klc-2, Y105E8A.2, rps-12, rps-8, Y67D8A.6, W05E10.9, ZK637.14, atg-16.1, lsy-2, rga-2,
Y54G9A.5, C15H9.5, C31H5.4, npp-9, C17H12.31, C04C11.23, F11G11.5, kin-1, C02F4.11, hpo-18, C45E1.6, Y71H2AM.6, cdc-48.2, W06H8.5, rps-10, F14B4.t1, 21ur-13162, maa-1, vpr-1, lin-61, 21ur-3962, zfr-1, swsn-1, zip-2, K01A2.14,
T25E4.t1, K07C5.2, C04G6.15, sls-2.3, F44E5.5, F09E5.11, pfs-2, 21ur-4616, R148.3, 21ur-6692, C18A11.13, clec-87, tag-281, mrpl-40, smu-2, fbxa-64, mes-3, sds-22, sls-2.16, gpb-2, F54C9.3, C34H3.18, C35E7.6, Y49E10.21, T04C12.24,
21ur-13226, cct-4, wbp-4, C16E9.22, 21ur-11752, Y37A1B.334, rpb-5, C17B7.2, C18A3.18, glb-14, 21ur-4109, F02H6.t1, W01A8.8, phf-14, M195.5, ima-3, hgo-1, ZK792.10, C34G6.13, sahd-1, nlf-1, otub-2, C45E1.9, ZK809.11, F37A8.5,
aqp-9, 21ur-4948, C33G3.11, T27E9.2, K02A4.t1, R08C7.16, atp-5, rom-5, F44E7.9, linc-147, dre-1, aman-2, wdfy-2, gst-27, T14F9.2, rpl-41.1, hmg-1.1, ptp-3, F46F11.8, eif-4A3, C27D11.3, M117.12, F44A2.13, 21ur-9311, rpl-18A,
T08B2.t1, Y43F8C.22, K11H12.12, C18F10.7, icd-1, Y75B8A.7, F26A3.7, cla-1, fbxa-128, W10C8.8, mus-81, F35D11.4, bre-1, klp-19, C02B4.t2, 21ur-6081, R04E5.9, cmk-1, fum-1, his-32, C05E4.16, garr-1, gcy-28, fbxa-167, Y69A2AR.t2,
21ur-8195, Y111B2A.33, sna-3, tram-1, clec-149, C46G7.110, C49F8.9, F39D8.3, 21ur-1984, 21ur-6950, klp-15, 21ur-7165, Y47D3B.24, acdh-3, F52H2.5, C46F11.8, 21ur-13939, acin-1, 21ur-14295, Y22D7AL.10, T08B2.13, mdt-6, unc-84, C12C8.t2, F26A3.4,
T07A9.12, C01G12.12, spp-22, Y15E3A.8, ZK1307.8, nhr-32, C28G1.2, 21ur-8564, 21ur-1087, gss-1, mtm-3, K08E7.t1, F14E5.2, F57C2.5, K08B12.12, 21ur-8889, Y38A10A.8, 21ur-10044, C52E4.7, R13H8.4, 21ur-15349, R01H5.2, K06A5.3, set-6, ZC412.t1,
Y23H5B.10, R119.5, lhgd-1, D1081.15, rpl-35A, rab-19, Y22F5A.8, picd-1, gly-13, R07E3.4, trap-4, allo-1, 21ur-2569, F58G11.8, ncbp-1, Y97E10AR.1, Y48G8AL.13, T01B7.5, C07D8.5, fncm-1, sdc-1, F22B3.12, F28H6.t2, F54E7.11, ama-1,
mdt-22, dhhc-10, B0412.6, pold-1, 21ur-10101, F21D5.7, 21ur-13751, cct-8, C39F7.7, rnf-121, dnj-23, F54D5.9, B0457.17, pot-1, Y54F10BM.13, egas-1, F44E8.43, K02B9.6, W04D2.7, dpy-27, reps-1, tofu-6, 21ur-14193, Y95B8A.6, mir-75,
F07A11.15, Y59A8B.24, F38E1.6, imb-2, C50F4.6, hcp-6, fbxa-97, ttr-16, mff-2, W03G11.4, Y71H2AM.3, smrd-1, F47C8.8, C56G7.4, Y38F2AL.10, C34C12.9, gpa-9, F32A6.12, acs-16, ncs-3, mig-14, tpa-1, F41B4.3, R07E4.5, irx-1,
linc-8, sir-2.1, mir-58.1, smg-1, T20G5.16, R11H6.5, Y23H5A.9, H01G02.3, fbxl-3, exos-9, zwl-1, ZK1067.10, adt-2, ndua-5, mcm-4, C52B9.15, taf-6.2, F18C5.10, chat-1, 21ur-15676, VC5.2, F56F11.2, dnc-2, F58F6.10, emb-1,
T24A11.7, Y4C6B.7, K07C10.3, icmt-1, elt-3, dpy-22, rps-20, sluh-7, ndua-8, K04G2.13, C10F3.16, cgh-1, cdk-11.1, dyc-1, 21ur-847, acs-7, mcm-6, ran-1, Y39A1A.10, syf-2, zip-1, zig-1, npp-13, txt-19, ile-2,
fbxb-85, Y116F11A.9, pud-3, pole-4, acs-12, mbtr-1, T07A9.15, exos-4.1, Y39A3CL.7, K11D9.7, Y7A5A.t3, K06H7.7, imb-3, cosa-1, D1046.10, 21ur-5629, spcs-2, nfm-1, 21ur-6681, cisd-1, 21ur-15670, lin-39, rpb-4, F23F12.3, cTel55X.1,
sep-1, vha-1, mir-2216, panl-3, lig-4, rpb-8, ZK688.7, ZK973.1, F31F7.5, lin-11, sac-2, M01E5.4, pbs-7, K08F9.3, F21C10.10, mcd-1, emc-6, ric-3, Y51H7C.3, 21ur-12215, hpr-17, gst-13, T03F1.12, chst-1, F07F6.2,
spn-4, F09B9.5, ran-4, R10D12.13, T03F7.14, ZK512.8, cdk-9, cnp-3, F38H4.16, idhb-1, srz-62, F17H10.8, Y77E11A.7, gcy-35, C52E2.4, 21ur-14296, C04A2.16, rfp-1, icp-1, F48F7.5, swsn-4, ech-4, C49C3.6, T20D4.13, snb-1,
vps-13D, 21ur-9098, ras-2, T06C12.12, C14F5.11, nhx-9, C23H4.11, Y92H12BR.2, F22D3.7, R07E5.17, imp-3, W06B11.7, iscu-1, lim-8, ccar-1, pcm-1, Y59H11AR.6, pept-1, ZK783.t1, atf-4, vps-72, Y37E3.22, C05D2.16, eelo-2, ZK6.8,
F42A10.7, 21ur-8703, W09D6.t1, 21ur-10079, chc-1, sco-1, rga-4, rme-8, ska-3, cpf-1, drh-2, gas-1, R12E2.13, spo-11, kin-14, F49C5.t4, pccb-1, nhr-79, T03A1.5, F25B4.4, 21ur-7005, 21ur-15445, T18H9.9, W01C9.6, T02E1.9,
F14F3.13, popl-4, F57B9.1, nhr-255, rib-2, R12E2.17, ptp-2, ifet-1, hif-1, glr-6, ubc-12, F53B3.8, nog-1, C25A11.2, mrps-34, daf-2, lbp-4, evl-14, F41A4.t1, usp-5, pha-4, F53G12.12, arid-1, pnk-1, C28G1.t5,
C10H11.11, dlg-1, C05E11.9, C03B1.13, F09A5.11, T22F3.t4, C16D9.t2, linc-149, ZC239.6, B0491.t2, grp-1, uba-2, ZC477.3, sec-22, T25C12.7, rps-25, 21ur-6544, ZK809.5, fkb-5, gsr-1, haf-6, 21ur-8122, xpo-7, pmlr-1, F26F2.12,
plpp-1.2, lfe-2, 21ur-5229, T24F1.8, enu-3.1, T10B10.t1, F15C11.6, F48F7.6, K01A11.7, Y49E10.34, bir-2, cccp-1, F52E10.t5, C31E10.6, F57B7.9, C37A5.7, acl-2, H13N06.10, sel-10, ttr-6, 21ur-2556, C53B4.3, C15C6.5, mrp-5, T08B6.64,
F29A7.4, sec-61.G, ZK836.10, ZK287.7, 21ur-14981, atg-3, C54D10.10, Y38C1BA.1, ect-2, K04C2.8, 21ur-2459, F18C5.14, C27A2.10, F35H8.t1, R05F9.9, C24H11.t1, Y39A1A.2, T01B10.9, K04C1.2, 21ur-13371, srp-7, nhr-3, Y55F3BR.9, 21ur-321, 21ur-7402,
21ur-12378, 21ur-2361, Y49F6C.8, psf-3, mrpl-13, rgs-2, gei-14, C34H3.20, H14A12.8, unc-60, C02D4.10, Y43F8B.2, sec-62, K09F6.13, F49C12.9, Y116A8C.50, ntl-2.1, ZK512.2, Y53F4B.47, smcl-1, F27D4.4, tbc-11, H27M09.5, WBGene00017966, his-4,
Y65B4BL.7, Y55D9A.2, Y54F10BM.9, gcna-1, W01G7.4, ptp-1, F36A2.9, C02B4.3, C27F2.10, ttr-45, syd-2, zip-9, R06C1.10, Y54G2A.70, W07E6.5, H01A20.3, isw-1, T23H2.3, mrpl-55, mir-47, try-3, ets-6, B0511.17, K09A9.9, dnc-1,
W04D2.10, WBGene00017915, nhr-207, F55H12.7, gldi-2, abcf-1, R11B5.12, alg-5, linc-82, 21ur-7688, rpt-4, C27F2.9, H06I04.11, mir-4920, Y105C5A.24, ZC443.4, bcl-7, T25E4.3, vps-33.1, fbxa-60, F09F7.6, acs-17, homt-1, Y39C12A.9, B0350.t1,
umps-1, C01B10.3, 21ur-5035, 21ur-27, R02D5.20, bmy-1, pdxk-1, cab-1, C14A11.2, tba-2, Y15E3A.5, 21ur-10338, rps-21, Y39B6A.74, dnbp-1, T03G11.17, C04C11.21, clp-2, eef-1A.1, T05H10.1, C16B8.t3, 21ur-9052, fubl-3, F08F3.15, sls-2.17,
gmap-1, Y75B8A.18, mekk-3, fbxa-67, taf-5, F02C12.3, C04A2.t1, C12C8.t3, cct-3, mir-2214, B0350.84, C01G8.10, ubq-2, aka-1, F13H6.25, C25F6.t2, T27A8.8, rpy-1, mbk-1, mir-238, jnk-1, gly-12, T01B4.7, srw-89, usp-33,
21ur-673, ttc-7, unc-62, chd-3, Y38H8A.11, F53G12.16, 21ur-4138, K07A9.6, rpn-5, F28H6.8, nhl-3, ZK154.8, F08G12.3, D2005.4, asb-2, gbb-2, skih-2, mir-66, phb-1, srpr-1.1, C46C2.2, F59B2.8, moa-2, wrb-1, W02H3.t1,
citk-2, col-63, K07A1.20, arx-3, erp-44.1, pzls-1, K08E7.12, fkb-6, T18D3.9, lsy-13, 21ur-13854, 21ur-10581, pab-2, sft-1, 21ur-5152, C30C11.14, zipt-7.2, sec-5, ncs-2, maea-1, ima-2, egg-5, Y51H4A.939, tra-2, F10E9.7,
pabp-2, athp-1, T03E6.2, K09C8.t1, Y54F10AR.2, plc-2, B0350.83, ZK970.10, mrpl-12, 21ur-7860, W08G11.6, hsp-16.41, cor-1, ife-3, far-7, cbl-1, wac-1.1, Y50D4A.4, 21ur-6715, utp-20, B0491.t1, F08D12.12, tomm-20, W09D6.9, Y54G11A.1,
sdc-3, nhr-142, mafr-1, ZK418.5, rab-11.1, 21ur-3867, F28H6.t3, sri-5, T06H11.20, stam-1, npp-20, rcor-1, nhl-2, rpb-10, 21ur-6768, kvs-3, abhd-5.2, klc-1, T05A12.3, F25H9.7, pcp-1, C14F11.32, 21ur-9197, K06A4.t1, K05C4.7,
lin-7, W02G9.7, 21ur-5218, tag-196, yju-2, 21ur-2518, bli-6, apg-1, cox-5A, Y15E3A.13, alh-1, Y102A11A.9, num-1, rskn-2, R04D3.t5, 21ur-3990, F22E12.10, rike-1, K10B3.5, rpl-7A, R151.1, ugt-2, C33C12.1, ints-9, F38E9.8,
R12C12.6, nhr-87, ceh-76, nhr-58, ZK1290.5, fbxa-34, linc-125, arp-11, ZK546.20, cel-1, egl-44, H06I04.13, F47H4.2, 21ur-7131, 21ur-5279, T13C5.6, C25A1.1, sams-3, K09G1.1, etr-1, ZK1321.4, Y75B8A.58, K11E4.11, E01B7.2, calu-2,
C25D7.17, T28B8.1, bath-38, dnj-14, R12E2.18, islo-1, C17C3.1, linc-33, F18H3.4, F45D3.9, ekl-6, K01A2.12, catp-6, ldp-1, C33G3.10, Y49F6B.2, ogt-1, ufd-3, rps-3A, set-2, tif-1A, K02F2.5, T21B4.19, Y48A6C.4, pqn-20,
rsu-1, arrd-21, comp-1, Y34D9A.8, hrpr-1, T25G3.3, kcnl-2, wwp-1, ZC506.1, K04B12.8, D1046.6, rnp-6, H18N23.2, aha-1, K02G10.9, F58A3.6, T04D3.5, nonu-1, 21ur-4102, mtx-1, F25E5.1, hyl-1, flh-3, rpl-19, F35G2.3,
gras-1, C07D10.5, paa-1, 21ur-761, W04A8.1, Y52B11A.3, T21C12.11, 21ur-14399, golg-4, Y55F3AR.2, cdl-1, F44A2.10, C26C6.14, VW02B12L.t1, rsp-8, swsn-9, Y71H2AM.11, F02C12.10, 21ur-13992, F08G2.16, T24H10.4, pdzd-8, F20G2.3, perm-3, F46H6.7,
ZC504.9, 21ur-7831, srx-100, dscc-1, 21ur-12499, K11D5.2, dcp-66, him-10, F17H10.2, noca-2, nprt-1, smy-2, cima-1, fkh-9, catp-7, 21ur-6496, T09B4.t2, R31.7, linc-57, 21ur-8973, 21ur-5520, dhs-1, F26F12.15, spg-7, 21ur-936,
cpsf-1, 21ur-11355, C24F3.7, 21ur-10278, atp-4, klp-16, lsm-7, C48C5.t3, scc-2, F22E5.13, ccdc-12, lgg-2, 21ur-12719, 21ur-718, 21ur-2180, rad-8, mir-4932, F46C8.16, slo-1, cyc-1, rsd-3, Y59E1B.t2, zyg-11, abcf-2, C08G9.6,
let-2, wah-1, F26E4.3, natc-1, hlh-30, B0035.19, C30E1.t1, R07B1.20, rpl-12, mep-1, rps-2, myrf-1, 21ur-11525, vps-35, wht-3, nhr-47, ZK899.10, agef-1, F43C9.2, pmp-3, R05D7.2, clsp-1, sqrd-1, F22E5.21, 21ur-4239,
E02H1.1, nhr-21, mlk-1, linc-73, C29E6.13, ZK54.3, lig-1, fld-1, R74.11, dhhc-9, F47C8.3, C08E8.4, F13D11.19, Y43F4B.10, wdr-5.3, sel-12, 21ur-11572, egl-4, mrpl-11, H28G03.2, sas-1, riok-1, dnc-4, sphr-1, vha-14,
W02C12.4, spig-16, saeg-2, C37A2.8, ZK632.4, capg-1, T02E1.2, T09F3.4, 21ur-8888, gpap-1, C24D10.6, usp-39, C14F11.31, C55A6.15, C38C6.t1, R02D3.8, F48E8.4, 21ur-15048, ddx-46, pbs-2, fbxa-12, ubq-1, C16D9.13, siah-1, phm-2,
tag-335, C02F12.t1, F41A4.3, 21ur-2438, T24C2.5, R08E3.7, edc-4, 21ur-5320, sucg-1, rpt-3, K09E9.5, rbm-26, fem-3, T05B11.10, Y44A6C.3, vab-10, enpl-1, F54D12.21, Y76B12C.3, ncap-1, 21ur-7157, C31H2.6, lem-2, mpz-3, F02D10.12,
tsn-1, moag-4, cnb-1, fbxb-88, rfc-4, C06G1.t2, F55A12.16, lelo-4, cox-5B, Y59E1B.5, C37H5.15, atx-2, F38A5.2, 21ur-13318, rod-1, Y75B12B.12, ZK39.12, Y73B6A.6, rpa-2, tctn-1, T21E3.2, wht-7, 21ur-7916, dnj-5, F14H8.8,
mrpl-44, ccg-1, B0511.12, tag-342, mrpl-39, F44E7.4, sfxn-1.2, nlt-1, rpl-18, K04G11.8, ZC373.5, 21ur-15068, K02A4.11, T19C4.11, gtf-2H3, pdi-1, srh-250, emre-1, lev-9, ceh-88, C04G6.2, K12F2.4, srpa-68, W04B5.3, F54D11.4

Factor: nfya-1 (Nuclear transcription factor Y subunit nfya-1)
